Organism: Homo sapiens
Source: Rat Genome Database disease ontology annotations
Evidence codes: EXP inferred from experiment

Genes annotated directly (1):
- UOX (urate oxidase (pseudogene)): EXP from CTD PMID:16313266

Disease: Tumor Lysis Syndrome
A syndrome resulting from cytotoxic therapy, occurring generally in aggressive, rapidly proliferating lymphoproliferative disorders. It is characterized by combinations of hyperuricemia, lactic acidosis, hyperkalemia, hyperphosphatemia and hypocalcemia.
Identifier: DOID:9003827
Synonyms: Tumor Lysis Syndromes; Tumour Lysis Syndrome; Tumour Lysis Syndromes
Parent terms: is a lymphoproliferative syndrome; is a syndrome
